Synaptic term: transmitter-gated ion channel activity involved in regulation of postsynaptic membrane potential
Species: Homo sapiens
Database: SynGO expert annotations, shown on human orthologs
Identifier: GO:1904315
Parent terms: under regulation of postsynaptic membrane potential

Genes annotated directly (42):
- GABRG2 (gamma-aminobutyric acid type A receptor subunit gamma2): (Cultured neurons, Genetic transformation, Over-expression, Whole-cell patch clamp) PMID 15659595
- GRIN2A (glutamate ionotropic receptor NMDA type subunit 2A): (Intact tissue, Over-expression, Whole-cell patch clamp) PMID 12160751
- GRIK5 (glutamate ionotropic receptor kainate type subunit 5): (Intact tissue, Non-neuronal tissue, Over-expression, Antagonist / agonist, Whole-cell patch clamp, Electrophysiology) PMID 22345355
- GLRA2 (glycine receptor alpha 2): (Intact tissue, Genetic transformation, Whole-cell patch clamp) PMID 19528249
- GABRB3 (gamma-aminobutyric acid type A receptor subunit beta3): (Intact tissue, Genetic transformation, Whole-cell patch clamp) PMID 12522165
- GABRA6 (gamma-aminobutyric acid type A receptor subunit alpha6): (Intact tissue, Antagonist / agonist, Whole-cell patch clamp) PMID 26134650
- CHRNB2 (cholinergic receptor nicotinic beta 2 subunit): (Intact tissue, Antagonist / agonist, Whole-cell patch clamp) PMID 15044058; (Intact tissue, Genetic transformation, Whole-cell patch clamp) PMID 23811311
- GLRB (glycine receptor beta): (Intact tissue, Genetic transformation, Whole-cell patch clamp) PMID 16672662
- GABRB2 (gamma-aminobutyric acid type A receptor subunit beta2): (Intact tissue, Genetic transformation, Whole-cell patch clamp) PMID 26179122
- CHRNE (cholinergic receptor nicotinic epsilon subunit): (Intact tissue, Non-neuronal tissue, Over-expression, Whole-cell patch clamp) PMID 2423878; (Intact tissue, Non-neuronal tissue, Genetic transformation, Over-expression, Whole-cell patch clamp) PMID 7531341
- GABRA3 (gamma-aminobutyric acid type A receptor subunit alpha3): (Intact tissue, Antagonist / agonist, Whole-cell patch clamp) PMID 22666188; (Intact tissue, Antagonist / agonist, Whole-cell patch clamp) PMID 22539847
- CHRNA9 (cholinergic receptor nicotinic alpha 9 subunit): (Intact tissue, Antagonist / agonist, Whole-cell patch clamp) PMID 10875922
- GRIK2 (glutamate ionotropic receptor kainate type subunit 2): (Intact tissue, Non-neuronal tissue, Over-expression, Antagonist / agonist, Whole-cell patch clamp, Electrophysiology) PMID 22345355; (Intact tissue, Genetic transformation, Whole-cell patch clamp) PMID 9580260
- GABRA2 (gamma-aminobutyric acid type A receptor subunit alpha2): (Non-neuronal tissue, Over-expression, Whole-cell patch clamp) PMID 22711532
- GRIK1 (glutamate ionotropic receptor kainate type subunit 1): (Intact tissue, Antagonist / agonist, Antibody, Confocal, Whole-cell patch clamp) PMID 24872565
- GRIN2B (glutamate ionotropic receptor NMDA type subunit 2B): (Intact tissue, Over-expression, Whole-cell patch clamp) PMID 12160751
- GRIA1 (glutamate ionotropic receptor AMPA type subunit 1): (Intact tissue, Over-expression, Antibody, Electron Microscopy) PMID 11431570; (Intact tissue, Over-expression, Whole-cell patch clamp) PMID 10731148
- GABRA1 (gamma-aminobutyric acid type A receptor subunit alpha1): (Intact tissue, Genetic transformation, Antagonist / agonist, Whole-cell patch clamp) PMID 12466441
- CHRNA1 (cholinergic receptor nicotinic alpha 1 subunit): (Intact tissue, Non-neuronal tissue, Genetic transformation, Over-expression, Whole-cell patch clamp) PMID 9221765
- GRIA2 (glutamate ionotropic receptor AMPA type subunit 2): (Intact tissue, Cultured neurons, Genetic transformation, Field recordings) PMID 29230056; (Intact tissue, Over-expression, Whole-cell patch clamp) PMID 11348590
- GRIN2C (glutamate ionotropic receptor NMDA type subunit 2C): (Intact tissue, Genetic transformation, Whole-cell patch clamp) PMID 8987814
- GABRB1 (gamma-aminobutyric acid type A receptor subunit beta1): (Intact tissue, Antagonist / agonist, Whole-cell patch clamp) PMID 16469775
- GRIA4 (glutamate ionotropic receptor AMPA type subunit 4): (Intact tissue, Genetic transformation, Whole-cell patch clamp) PMID 21857658
- GABRA5 (gamma-aminobutyric acid type A receptor subunit alpha5): (Intact tissue, Antagonist / agonist, Whole-cell patch clamp) PMID 17951598
- GABRR2 (gamma-aminobutyric acid type A receptor subunit rho2): (Intact tissue, Antagonist / agonist, Whole-cell patch clamp) PMID 16420458
- GLRA1 (glycine receptor alpha 1): (Intact tissue, Genetic transformation, Whole-cell patch clamp) PMID 28724750
- CHRNA3 (cholinergic receptor nicotinic alpha 3 subunit): (Intact tissue, Genetic transformation, Whole-cell patch clamp) PMID 16162937
- GABRE (gamma-aminobutyric acid type A receptor subunit epsilon): (Intact tissue, Antagonist / agonist, Whole-cell patch clamp) PMID 19625540
- CHRND (cholinergic receptor nicotinic delta subunit): (Intact tissue, Non-neuronal tissue, Genetic transformation, Over-expression, Whole-cell patch clamp) PMID 11435464
- GABRA4 (gamma-aminobutyric acid type A receptor subunit alpha4): (Intact tissue, Antagonist / agonist, Whole-cell patch clamp) PMID 16467523
- GRIN2D (glutamate ionotropic receptor NMDA type subunit 2D): (Intact tissue, Antagonist / agonist, Whole-cell patch clamp) PMID 18987204
- CHRNA10 (cholinergic receptor nicotinic alpha 10 subunit): (Non-neuronal tissue, Over-expression, Whole-cell patch clamp) PMID 11248107
- CHRNA7 (cholinergic receptor nicotinic alpha 7 subunit): (Intact tissue, Antagonist / agonist, Whole-cell patch clamp) PMID 15044058
- GRIN3A (glutamate ionotropic receptor NMDA type subunit 3A): (Intact tissue, Genetic transformation, Whole-cell patch clamp) PMID 24183704
- GABRD (gamma-aminobutyric acid type A receptor subunit delta): (Intact tissue, Genetic transformation, Whole-cell patch clamp) PMID 14627650
- GABRG3 (gamma-aminobutyric acid type A receptor subunit gamma3): (Intact tissue, Cultured neurons, Over-expression, Antibody, Confocal, Whole-cell patch clamp) PMID 10536013
- CHRNB1 (cholinergic receptor nicotinic beta 1 subunit): (Intact tissue, Non-neuronal tissue, Genetic transformation, Over-expression, Whole-cell patch clamp) PMID 7531341
- CHRNG (cholinergic receptor nicotinic gamma subunit): (Intact tissue, Non-neuronal tissue, Over-expression, Whole-cell patch clamp) PMID 2423878
- CHRNB4 (cholinergic receptor nicotinic beta 4 subunit): (Intact tissue, Genetic transformation, Whole-cell patch clamp) PMID 23811311
- GRIN1 (glutamate ionotropic receptor NMDA type subunit 1): (Intact tissue, Over-expression, Whole-cell patch clamp) PMID 12160751
- GRIA3 (glutamate ionotropic receptor AMPA type subunit 3): (Intact tissue, Genetic transformation, Whole-cell patch clamp) PMID 28103481
- CHRNA4 (cholinergic receptor nicotinic alpha 4 subunit): (Intact tissue, Antagonist / agonist, Whole-cell patch clamp) PMID 15044058
